# CAD

Organism: Homo sapiens
Source: Harmonizome dataset Pathway Commons Protein-Protein Interactions
Set type: interacting protein
Association: protein-protein associations from low-throughput or high-throughput protein-protein interaction data
Measurement: association by data aggregation

carbamoyl-phosphate synthetase 2, aspartate transcarbamylase, and dihydroorotase. The de novo synthesis of pyrimidine nucleotides is required for mammalian cells to proliferate. This gene encodes a trifunctional protein which is associated with the enzymatic activities of the first 3 enzymes in the 6-step pathway of pyrimidine biosynthesis: carbamoylphosphate synthetase (CPS II), aspartate transcarbamoylase, and dihydroorotase. This protein is regulated by the mitogen-activated protein kinase (MAPK) cascade, which indicates a direct link between activation of the MAPK cascade and de novo biosynthesis of pyrimidine nucleotides. Alternative splicing results in multiple transcript variants encoding different isoforms. [provided by RefSeq, Apr 2015] (NCBI Entrez Gene Database, 790)

Genes (1997):
A2M, AAK1, AAMP, AARS1, ABAT, ABCD3, ABCE1, ABCF1, ABL1, ABL2, ABRAXAS2, ACAA1, ACACA, ACAD9, ACADM, ACAT1, ACIN1, ACLY, ACO2, ACOT8, ACOX1, ACOX3, ACP1, ACSL1, ACSL3,
ACSL4, ACSM3, ACTA2, ACTB, ACTBL2, ACTC1, ACTL6A, ACTN1, ACTN4, ACTR1A, ACTR2, ACTR3, ACVR1, ACVR1B, ACVR2B, ADAM28, ADAMTSL4, ADCK1, ADK, ADNP, ADRM1, AFDN, AFF4, AFG3L2, AGK,
AGL, AGO1, AGO2, AGO3, AGPS, AGRN, AHCY, AHNAK, AHRR, AHSA1, AIFM1, AIMP1, AIMP2, AK2, AKAP8, AKAP8L, AKR7A2, ALB, ALDH18A1, ALDH1B1, ALDH2, ALDH3A2, ALDH9A1, ALDOA, ALDOC,
ALG1, ALPK3, ALYREF, AMOTL1, AMPD1, ANAPC1, ANAPC10, ANAPC5, ANAPC7, ANK2, ANKFY1, ANKHD1, ANKRD17, ANP32A, ANP32B, ANXA1, ANXA2, ANXA4, ANXA7, AP1G1, AP2A1, AP2A2, AP2B1, AP2M1, AP2S1,
AP3B1, AP3D1, APEX1, APMAP, APOB, APOBEC3B, APOE, APRT, ARAF, ARAP1, ARCN1, ARF1, ARF5, ARFGEF1, ARFGEF2, ARG1, ARHGAP1, ARID1A, ARL1, ARL2, ARL8B, ARPC3, ARPC4, ASAH1, ASAP1,
ASF1A, ASH2L, ASNS, ASPH, ATAD2, ATAD3A, ATAD3B, ATF2, ATG16L1, ATG2B, ATG3, ATG4A, ATG4B, ATG7, ATIC, ATP1A1, ATP1A2, ATP1B3, ATP2A2, ATP2A3, ATP2B4, ATP5F1A, ATP5F1B, ATP5F1C, ATP5ME,
ATP5MF, ATP5MG, ATP5MK, ATP5PB, ATP5PO, ATP6V1G2, ATR, ATXN10, ATXN2L, AUP1, AURKA, AURKB, AZGP1, AZI2, B3GNT1, BABAM2, BACH1, BAG2, BAG4, BAZ1B, BCAP31, BCAS2, BCKDHA, BCL2L2-PABPN1, BCL7C,
BCLAF1, BDH1, BEND5, BET1, BLVRB, BMP2K, BMPR1A, BOLA2, BRAF, BRD3, BRD4, BRIX1, BSG, BTK, BUB3, BYSL, BZW1, C18orf32, C1orf116, C1orf35, C1QBP, C2CD5, C8orf33, CACYBP, CALCOCO2,
CALM1, CALML5, CALR, CALU, CAMK1D, CAMK2B, CAMK2D, CAMK2G, CAMKK2, CAMSAP3, CAND1, CANX, CAPN1, CAPNS1, CAPRIN1, CAPZA1, CAPZB, CARM1, CASP3, CAT, CAVIN1, CBL, CBR3, CBS, CBX3,
CBX5, CC2D1A, CCAR1, CCDC59, CCDC85C, CCNC, CCNH, CCNT1, CCT2, CCT3, CCT4, CCT5, CCT6A, CCT7, CCT8, CD2AP, CDC23, CDC42, CDC42EP1, CDC5L, CDC73, CDCA4, CDIPT, CDK1, CDK12,
CDK13, CDK19, CDK2, CDK3, CDK4, CDK5, CDK7, CDK9, CDSN, CDYL, CEBPZ, CELF2, CENPE, CEP55, CEPT1, CERS1, CFL1, CHAF1A, CHCHD3, CHD4, CHLSN, CHMP2A, CHMP4B, CHTF18, CHTOP,
CIP2A, CIRBP, CIZ1, CKAP4, CKB, CLASP1, CLCC1, CLIC1, CLINT1, CLK1, CLN6, CLPB, CLPP, CLPTM1, CLPX, CLTA, CLTC, CLTCL1, CNBP, CNDP2, CNN3, CNNM3, CNOT1, CNOT12, COA5,
COA6, COASY, COL1A1, COL8A1, COMT, COPA, COPB1, COPB2, COPE, COPG1, COPG2, COQ8A, CORO1C, COX5B, COXFA4, CPAP, CPSF1, CPSF6, CPSF7, CPT1A, CRK, CRKL, CS, CSE1L, CSK,
CSNK1A1, CSNK1D, CSNK1E, CSNK1G3, CSNK2A1, CSNK2A2, CSNK2B, CSTA, CSTB, CSTF1, CTNNAL1, CTPS1, CTSA, CTSD, CTSH, CTTN, CUL2, CUL3, CUL9, CYB5R3, CYCS, CYP2C8, CYP4Z2P, CYP51A1, DAGLB,
DAP3, DARS1, DAZAP1, DBN1, DCAF7, DCD, DCK, DCPH1, DCTPP1, DDB1, DDOST, DDR1, DDX1, DDX17, DDX18, DDX20, DDX21, DDX24, DDX27, DDX39B, DDX3X, DDX41, DDX42, DDX5, DDX6,
DECR1, DENND3, DES, DGAT2L7P, DGKA, DHCR7, DHRS7, DHRS7B, DHX15, DHX16, DHX29, DHX30, DHX36, DHX57, DHX8, DHX9, DIAPH1, DICER1, DKC1, DLAT, DLD, DLST, DNAAF4, DNAJA1, DNAJA2,
DNAJA3, DNAJA4, DNAJB1, DNAJB11, DNAJB12, DNAJB2, DNAJB5, DNAJB6, DNAJC10, DNAJC13, DNAJC7, DNAJC9, DNM1L, DNM2, DNM3, DNMT1, DNTTIP2, DOCK7, DOCK9, DOK1, DOK2, DOK7, DPF2, DPM1, DRG1,
DSC1, DSC2, DSG1, DSG4, DSP, DST, DTD1, DUT, DYNC1H1, DYNC1I2, DYNC1LI1, DYNC1LI2, DYNLL1, DYNLL2, DYRK1A, E2F1, EBNA1BP2, ECH1, ECPAS, EDC4, EEA1, EEF1A1, EEF1A2, EEF1B2, EEF1D,
EEF1G, EEF2, EFTUD2, EGFR, EHMT2, EIF2AK1, EIF2AK2, EIF2AK4, EIF2S1, EIF3A, EIF3B, EIF3C, EIF3D, EIF3E, EIF3F, EIF3G, EIF3H, EIF3I, EIF3J, EIF3K, EIF3L, EIF4A1, EIF4A3, EIF4E, EIF4G1,
EIF4G2, EIF4G3, EIF4H, EIF5A, EIF5A2, EIF6, ELAVL1, ELOC, ELP1, EMD, ENO1, ENO2, EPB41L5, EPDR1, EPHB1, EPHB2, EPHB4, EPHX1, EPN1, EPPK1, EPRS1, EPS15, EPS15L1, ERBIN, ERG,
ERH, ERLIN1, ERLIN2, ERP44, ESD, ESS2, ESYT1, ESYT2, ETF1, ETFA, ETV5, EWSR1, EXOSC1, EXOSC10, EXOSC2, EXOSC3, EXOSC4, EXOSC9, EZR, F7, F8, FAF2, FAM120A, FAM91A1, FANCD2,
FANCI, FAR1, FARSB, FASN, FAU, FBL, FBXO22, FBXO25, FBXO6, FDFT1, FER, FERMT2, FERMT3, FGFR1, FIP1L1, FIS1, FKBP1A, FKBP4, FKBP8, FLCN, FLG, FLG2, FLII, FLNA, FLNB,
FLNC, FLOT1, FLYWCH1, FNIP1, FOXK1, FOXK2, FRYL, FSCN1, FTO, FTSJ3, FUBP1, FUBP3, FUS, FYB1, FYCO1, FYN, G3BP1, G3BP2, G6PD, GAB1, GAB2, GABARAP, GABARAPL1, GABARAPL2, GAK,
GALK1, GANAB, GAPDH, GAPVD1, GAR1, GARS1, GART, GATAD2A, GCDH, GCFC2, GCN1, GDPD1, GEMIN2, GEMIN4, GEMIN5, GFAP, GFPT1, GGH, GIPC1, GLA, GLO1, GLRX3, GLUD1, GM2A, GMDS,
GMPPA, GMPS, GNAI3, GNB1L, GNL3, GNL3L, GNPAT, GOLGA2, GOLGA4, GOLGA7, GOLGB1, GOPC, GOT1, GP1BB, GPAT4, GPC4, GPC6, GPI, GPRC5A, GRAMD1A, GRB2, GRPEL1, GRSF1, GRWD1, GSK3A,
GSK3B, GSN, GSTK1, GSTP1, GTF2B, GTF2I, GTF3C1, GTF3C3, GTF3C4, GTF3C5, GTF3C6, GTPBP4, GTSE1, GUCY2F, GYG1, GYS1, H1-0, H1-1, H1-10, H1-2, H1-3, H1-4, H2AC4, H2AC7, H2AZ2,
H2BC13, H2BC21, H2BC7, H3-4, H3C2, H4C6, HACD3, HACL2, HADHA, HADHB, HAT1, HAUS5, HAX1, HBA2, HBE1, HBG1, HBG2, HBZ, HCFC1, HCK, HDAC1, HDAC11, HDAC5, HDAC6, HDHD5,
HDLBP, HEATR1, HEBP1, HEBP2, HECTD1, HERC2, HEY1, HHIP, HIGD1A, HIKESHI, HIP1, HIP1R, HIPK1, HJURP, HK2, HLA-B, HLA-C, HM13, HMGA1, HMGB1, HMGB2, HMMR, HNRNPA0, HNRNPA1, HNRNPA2B1,
HNRNPA3, HNRNPAB, HNRNPC, HNRNPCL1, HNRNPD, HNRNPDL, HNRNPF, HNRNPH1, HNRNPH2, HNRNPH3, HNRNPK, HNRNPL, HNRNPM, HNRNPR, HNRNPU, HNRNPUL1, HNRNPUL2, HOXA9, HOXB9, HOXC8, HOXC9, HP1BP3, HPRT1, HRNR, HSD17B10,
HSD17B12, HSD17B4, HSDL2, HSP90AA1, HSP90AA2P, HSP90AB1, HSP90AB2P, HSP90B1, HSPA1B, HSPA1L, HSPA4, HSPA4L, HSPA5, HSPA6, HSPA7, HSPA8, HSPA9, HSPB1, HSPBP1, HSPD1, HSPE1, HSPG2, HSPH1, HTATSF1, HTR7,
HTRA2, HUWE1, HYOU1, IARS1, IDH1, IDH2, IDS, IER3IP1, IFIH1, IGF2BP1, IGF2BP2, IGF2BP3, IGF2R, IGHG1, IGHG2, IGHM, IGKV1-5, IK, IKBKE, IKBKG, IKZF1, ILF2, ILF3, ILK, IMMT,
IMPDH2, INPP4B, INPPL1, IPO5, IPO7, IPO8, IQCB1, IQGAP1, IQGAP2, IQSEC1, IRGQ, IRS4, IST1, ITGA4, ITGA5, ITGB4, ITSN2, JAK1, JAK2, JUN, JUP, KARS1, KBTBD6, KCNH2, KDELR2,
KDM1A, KEAP1, KHDRBS1, KHSRP, KIDINS220, KIF2C, KIT, KLB, KLF16, KLF5, KLHDC2, KLHL12, KMT5C, KPNA2, KPNB1, KRT1, KRT10, KRT13, KRT14, KRT15, KRT16, KRT17, KRT18, KRT19, KRT2,
KRT24, KRT27, KRT3, KRT31, KRT33A, KRT33B, KRT35, KRT36, KRT4, KRT5, KRT6A, KRT6B, KRT6C, KRT7, KRT71, KRT73, KRT75, KRT76, KRT77, KRT78, KRT8, KRT80, KRT82, KRT85, KRT9,
KTN1, KYAT3, KYNU, LAGE3, LAMB2, LANCL1, LARP1, LARP4B, LARS1, LCP2, LDHA, LDHB, LEMD3, LENG1, LETM1, LETM2, LGALS1, LGALS3BP, LGALS7B, LGMN, LGR4, LIMA1, LIMK1, LIMK2, LIMS1,
LIMS2, LIN7A, LLGL1, LMAN2, LMBR1, LMNA, LMNB1, LONP1, LPCAT1, LRFN4, LRPPRC, LRRC15, LRRC47, LRRC59, LRRK1, LSM14A, LSM2, LSM3, LTV1, LUC7L2, LYAR, LYN, LYPLA1, LYPLA2, LYPLAL1,
LYZ, LZTR1, MACF1, MACROD1, MACROH2A1, MAD2L1, MAGED1, MAGED2, MAIP1, MAP1A, MAP1B, MAP1LC3A, MAP1LC3B, MAP1S, MAP2K2, MAP3K1, MAP3K11, MAP3K14, MAP3K2, MAP3K3, MAP3K4, MAP3K7, MAP4, MAP4K2, MAP4K5,
MAP7, MAP7D1, MAP7D2, MAPK1, MAPK14, MAPK3, MAPK6, MAPK8, MAPK9, MAPKAP1, MAPRE1, MARCKS, MARK1, MARK2, MARK3, MARK4, MARS1, MAT2A, MATR3, MAX, MAZ, MBD3, MBNL1, MCCC2, MCM2,
MCM3, MCM4, MCM5, MCM7, MDH2, MDN1, MED12, MED13, MED13L, MED14, MED15, MED16, MED17, MED20, MED23, MED24, MED25, MED26, MED27, MED29, MED30, MED4, MED8, MED9, MELK,
MEMO1, MET, MEX3C, MFAP4, MFN2, MGME1, MICOS13, MIF, MKI67, MLEC, MLF2, MLLT1, MLST8, MMP2, MNAT1, MOGS, MON2, MOV10, MPDZ, MPP2, MRE11, MRPL19, MRPL43, MRPS11, MRPS14,
MRPS22, MRPS23, MRPS27, MRPS31, MRTO4, MSANTD4, MSH6, MSX1, MTA1, MTA2, MTAP, MTCH1, MTDH, MTHFD1, MTHFD1L, MTHFD2, MTOR, MTPN, MTREX, MTX1, MVP, MYBBP1A, MYC, MYCBP2, MYH10,
MYH14, MYH9, MYL12A, MYL6, MYLK2, MYO18A, MYO1B, MYO1C, MYO1D, MZT2B, NAA15, NAA38, NACA, NAP1L1, NAP1L4, NAPA, NAT10, NBR1, NCBP1, NCK1, NCK2, NCKIPSD, NCLN, NCOA2, NCOA5,
NCOA7, NCOR1, NDUFA10, NDUFA2, NDUFA8, NDUFS1, NDUFS2, NDUFS3, NEDD4, NEDD8, NEFM, NEK1, NEK11, NEK9, NFKB1, NFKB2, NFKBIE, NHERF1, NIF3L1, NIP7, NIPSNAP1, NIPSNAP2, NKRF, NLK, NLRX1,
NME1, NME2, NOC3L, NOM1, NOMO1, NONO, NOP2, NOP56, NOP58, NOS2, NPEPPS, NPM1, NQO1, NQO2, NSDHL, NSMAF, NSUN2, NTPCR, NTRK1, NUAK1, NUCLEOLIN, NUDC, NUDT1, NUDT16L1, NUDT21,
NUMA1, NUP133, NUP153, NUP155, NUP188, NUP205, NUP210, NUP214, NUP50, NUP85, NUP88, NUP93, NUP98, NXF1, OAT, OBI1, OFD1, OPA1, OSBPL8, OSGEP, OTUB1, OXSR1, P4HA2, P4HB, PABPC1,
PABPC4, PABPN1, PACS1, PAFAH1B3, PAICS, PAIP2, PAK4, PALS1, PARP1, PARVA, PARVB, PAXBP1, PC, PCBD1, PCBP1, PCBP2, PCCA, PCCB, PCID2, PCK2, PCM1, PCMT1, PCNA, PDCD10, PDCD11,
PDCD6, PDCD6IP, PDCD7, PDE4A, PDHA1, PDHB, PDIA3, PDIA4, PDIA6, PDPK1, PDXK, PEBP1, PEF1, PELO, PES1, PFDN2, PFKL, PFKP, PFN1, PFN2, PGAM2, PGAM5, PGK1, PGM2, PGRMC1,
PGRMC2, PHB1, PHB2, PHF5A, PHGDH, PHIP, PI4KA, PICALM, PIGK, PIK3R1, PIK3R2, PIKFYVE, PIM1, PIN1, PIP, PIP4K2C, PKLR, PKM, PKMYT1, PKN1, PKN2, PKN3, PKP1, PLCB3, PLEC,
PLK4, PLOD1, PLOD3, PLRG1, PLS3, PML, PMVK, PNKD, PNN, PNP, POF1B, POFUT2, POLDIP2, POLR1A, POLR1C, POLR2A, POLR2B, POLR2C, POLR2E, POLR2H, POLR3A, PPA1, PPAN, PPIA, PPID,
PPIH, PPIL1, PPL, PPP1CA, PPP1CB, PPP1CC, PPP1R9B, PPP2CA, PPP2CB, PPP2R1A, PPP2R1B, PPP2R2B, PPP2R2D, PPP2R5C, PPP2R5E, PPP3CB, PPP4C, PPP6C, PPP6R1, PPP6R3, PPT1, PRC1, PRDX1, PRDX2, PRDX3,
PRDX4, PRDX6, PRH2, PRKAA1, PRKAA2, PRKAB1, PRKAB2, PRKACA, PRKAG1, PRKAG2, PRKAR2A, PRKCA, PRKCB, PRKCD, PRKCI, PRKCQ, PRKCSH, PRKCZ, PRKD2, PRKDC, PRMT1, PRMT5, PRPF19, PRPF3, PRPF31,
PRPF38B, PRPF39, PRPF4, PRPF6, PRPF8, PRPH, PRR5, PRRC2C, PRXL2A, PSMA1, PSMA2, PSMA4, PSMA5, PSMA6, PSMA7, PSMB1, PSMB2, PSMB4, PSMB5, PSMB6, PSMC1, PSMC2, PSMC3, PSMC4, PSMC5,
PSMC6, PSMD1, PSMD11, PSMD12, PSMD13, PSMD2, PSMD3, PSMD4, PSMD6, PSMD9, PSME3, PSPC1, PSTPIP2, PTBP1, PTBP3, PTGES2, PTGES3, PTK2, PTK2B, PTOV1, PTPN1, PTPN11, PTPN12, PTPN13, PTPN18,
PTPN23, PTPRA, PUF60, PUM1, PURA, PUS1, PWP1, PYCR1, PYCR2, PYGB, PYGL, QARS, QKI, QPCT, RAB10, RAB11A, RAB11FIP5, RAB14, RAB15, RAB1A, RAB1B, RAB23, RAB2A, RAB33B, RAB35,
RAB39A, RAB3GAP2, RAB4A, RAB5B, RAB5C, RAB6A, RAB7A, RAB8A, RAB8B, RABAC1, RAC1, RAC2, RAC3, RACK1, RAD21, RAD23B, RAD50, RAE1, RAF1, RAI14, RAN, RANBP1, RANBP2, RANBP6, RANGAP1,
RAP1B, RAP2B, RAP2C, RAPGEF2, RARS1, RASSF1, RASSF5, RAVER1, RB1, RBBP4, RBBP6, RBBP7, RBFOX2, RBM10, RBM12B, RBM12B-AS1, RBM14, RBM15, RBM15B, RBM22, RBM28, RBM3, RBM34, RBM39, RBM4,
RBM4B, RBM7, RBMX, RBMXL1, RBMXL2, RCBTB1, RCC1, RCC2, RCN1, RCN2, RCOR2, RDH11, RDH13, RDX, RECQL4, RELA, RELB, RER1, RFC1, RFC2, RFC3, RFC4, RFC5, RHBDD2, RHOT1,
RHOT2, RICTOR, RIF1, RIN1, RIPK1, RIPK2, RIPK3, RNMT, RNPC3, RNPS1, RO60, RPA1, RPAP2, RPAP3, RPF2, RPL10, RPL10A, RPL10L, RPL11, RPL12, RPL13, RPL13A, RPL14, RPL15, RPL17,
RPL18, RPL18A, RPL19, RPL21, RPL22, RPL23, RPL23A, RPL24, RPL26, RPL26L1, RPL27, RPL27A, RPL28, RPL29, RPL3, RPL30, RPL31, RPL32, RPL34, RPL35, RPL35A, RPL36, RPL37A, RPL38, RPL4,
RPL5, RPL6, RPL7, RPL7A, RPL7L1, RPL8, RPLP0, RPLP1, RPLP2, RPN1, RPN2, RPRD1A, RPS10, RPS11, RPS12, RPS13, RPS14, RPS15A, RPS16, RPS17, RPS18, RPS19, RPS19BP1, RPS2, RPS20,
RPS21, RPS23, RPS24, RPS25, RPS26, RPS27, RPS28, RPS29, RPS3, RPS3A, RPS4X, RPS4Y1, RPS5, RPS6, RPS6KA1, RPS6KA2, RPS6KA3, RPS6KA4, RPS6KA6, RPS6KB1, RPS7, RPS8, RPS9, RPSA, RPTN,
RRBP1, RRP1, RRP12, RRS1, RSL1D1, RSU1, RTCB, RTN4, RTRAF, RUNX1, RUVBL1, RUVBL2, S100A11, S100A16, S100A2, S100A7, S100A8, S100A9, S1PR5, SACK1A, SACK1D, SACK1G, SACK1H, SACM1L, SACS,
SAFB, SAFB2, SAMHD1, SAR1B, SARS1, SART3, SCAMP3, SCAP, SCCPDH, SCFD1, SCO2, SCRIB, SDCBP, SDF2L1, SDF4, SDHA, SDHB, SEC13, SEC16A, SEC22B, SEC23A, SEC23B, SEC24A, SEC24B, SEC24C,
SEC31A, SEC61A1, SEC61B, SEPTIN7, SEPTIN9, SERBP1, SERPINB12, SERPINB13, SERPINB2, SERPINB3, SERPINB4, SERPINE1, SERPINH1, SERTAD4, SET, SF1, SF3A1, SF3B1, SF3B2, SF3B3, SF3B4, SF3B5, SFN, SFPQ, SGPL1,
SHC1, SHMT1, SHMT2, SIK2, SIK3, SIN3A, SIRT7, SKA1, SKA2, SKA3, SKAP2, SKI, SKIL, SLC16A1, SLC1A5, SLC25A1, SLC25A10, SLC25A11, SLC25A12, SLC25A13, SLC25A19, SLC25A21, SLC25A22, SLC25A3, SLC25A33,
SLC25A4, SLC25A42, SLC25A5, SLC25A6, SLC2A1, SLC39A7, SLC3A2, SLC7A5, SLIRP, SLK, SMAD2, SMAD3, SMAD4, SMARCA4, SMARCA5, SMARCB1, SMARCC1, SMARCC2, SMC1A, SMC2, SMC3, SMC4, SMCHD1, SMN2, SMURF2,
SNAP29, SND1, SNRNP200, SNRNP27, SNRNP35, SNRNP40, SNRNP70, SNRPA, SNRPA1, SNRPB, SNRPB2, SNRPC, SNRPD1, SNRPD2, SNRPD3, SNRPE, SNRPF, SNRPG, SNW1, SNX27, SNX3, SON, SOS1, SPAG5, SPEG,
SPG7, SPR, SPRTN, SPTA1, SPTAN1, SPTBN1, SPTLC1, SPTLC2, SQOR, SQSTM1, SRC, SRI, SRM, SRP14, SRP19, SRP68, SRP72, SRP9, SRPK1, SRPRB, SRPX, SRRM2, SRRT, SRSF1, SRSF10,
SRSF11, SRSF2, SRSF3, SRSF4, SRSF5, SRSF6, SRSF7, SRSF9, SSB, SSBP1, SSR1, SSR3, SSR4, SSRP1, STAG1, STAT1, STAT2, STAT3, STAT5B, STAU1, STBD1, STIP1, STK10, STK16, STK3,
STK33, STK4, STMN1, STOM, STON2, STRAP, STRBP, STT3A, STT3B, STUB1, SUB1, SUCLA2, SUGP2, SUGT1, SUMO1, SUMO2, SUPT16H, SURF4, SYK, SYNCRIP, SYNE1, SYNE2, TAB2, TAF1, TAF15,
TAGLN2, TANK, TAOK1, TAOK3, TARDBP, TARS1, TARS2, TBC1D15, TBC1D2B, TBCD, TBK1, TBKBP1, TCERG1, TCP1, TEC, TECR, TEFM, TENM3, TERF2, TESK2, TEX10, TF, TFAM, TFCP2, TFG,
TFIP11, TFRC, TGFBR1, TGM1, TGM3, THOC2, THOC6, THRAP3, TIA1, TIAL1, TIMM13, TIMM23, TIMM44, TIMM50, TIMMDC1, TKT, TM9SF4, TMC1, TMED10, TMED2, TMED9, TMEM160, TMEM161A, TMEM33, TMEM94,
TMPO, TMX1, TNFRSF14, TNFRSF1A, TNFRSF1B, TNIK, TNK1, TNK2, TNKS, TNPO1, TNPO2, TNRC6B, TNRC6C, TOMM22, TOMM34, TOMM70, TOP1, TOP2A, TOPBP1, TOR1AIP1, TP53, TP53BP1, TP63, TPI1, TPM1,
TPR, TRA2A, TRABD, TRADD, TRAF2, TRAFD1, TRAP1, TRAPPC1, TRAPPC10, TRAPPC11, TRAPPC12, TRAPPC13, TRAPPC3, TRAPPC4, TRAPPC6A, TRAPPC8, TRIM21, TRIM25, TRIM28, TRIM33, TRIM41, TRIM45, TRIP11, TRIP13, TSLIG3A,
TSR1, TSR2, TTBK2, TTC27, TTC9C, TTF2, TTI1, TTLL12, TTN, TUBA1A, TUBA1B, TUBA1C, TUBA3C, TUBA4A, TUBA8, TUBB, TUBB1, TUBB2A, TUBB2B, TUBB3, TUBB4A, TUBB4B, TUBB6, TUBG1, TUFM,
TUT4, TXN, TYK2, TYMS, U2AF1, U2AF2, U2SURP, UACA, UBA5, UBA52, UBAP2L, UBASH3B, UBC, UBE2L3, UBE2M, UBE2NL, UBE2S, UBE3C, UBL5, UBR4, UBR5, UCK2, UGDH, ULK3, UNC45A,
UNC80, UPF1, UPF2, URI1, USP7, USP9X, USP9Y, UTP14A, UTP18, UTP4, UTP6, UTRN, VAC14, VAMP8, VAPA, VARS1, VASP, VAT1, VCAM1, VCL, VCP, VDAC1, VDAC2, VIM, VKORC1,
VPS35, VPS45, VSIG8, VTA1, VTN, WBP2, WBP4, WDFY3, WDR1, WDR11, WDR33, WDR36, WDR41, WDR45B, WDR48, WDR5, WDR6, WDR62, WDR74, WDR77, WEE1, WIZ, WRNIP1, WWOX, WWP2,
XAB2, XPNPEP3, XPO1, XPO5, XPOT, XRCC5, XRCC6, XRN2, YAE1, YARS1, YBEY, YBX1, YBX2, YBX3, YES1, YIPF1, YKT6, YLPM1, YME1L1, YTHDC2, YTHDF2, YWHAB, YWHAE, YWHAG, YWHAH,
YWHAQ, YWHAZ, YY1, ZBTB4, ZC3H4, ZC3HAV1, ZC3HAV1L, ZCCHC8, ZFR, ZFYVE9, ZMAT5, ZMYM2, ZNF207, ZNF24, ZNF326, ZNF510, ZNF568, ZNF638, ZNF676, ZNF768, ZNFX1, ZYX

Link: http://www.ncbi.nlm.nih.gov/gene/790
